regulation of hematopoietic stem cell proliferation
Homo sapiens, Gene Ontology annotations

Any process that modulates the frequency, rate or extent of hematopoietic stem cell proliferation.

Identifier: GO:1902033
Synonyms: regulation of hemopoietic stem cell proliferation
Parent terms: is a regulation of stem cell proliferation
Regulates: regulates hematopoietic stem cell proliferation
Child terms with annotated genes: negative regulation of hematopoietic stem cell proliferation (3); positive regulation of hematopoietic stem cell proliferation (3)
Aspect: biological process
Evidence codes: IC inferred by curator; IEA electronic annotation; ISS sequence or structural similarity

Genes annotated directly (3):
- ACE (angiotensin I converting enzyme): involved in, IC PMID:7876104; ISS; IEA
- EIF2AK2 (eukaryotic translation initiation factor 2 alpha kinase 2): involved in, ISS; IEA
- PIM1 (Pim-1 proto-oncogene, serine/threonine kinase): involved in, IEA

Further genes annotated to more specific terms (6):
KAT7, MIR221, MIR222, N4BP2L2, THPO, TSC22D1
